PMC8224227-fphar-12-685011.nxml--DUB Family ZUP1
Homo sapiens, Enrichr library Rummagene transcription factors

Study: PMC8224227
Set type: gene sets mined from supplementary tables of open-access papers
Resource: https://rummagene.com/

Genes (36):
- PSMD14 (proteasome 26S subunit, non-ATPase 14)
- USP39 (ubiquitin specific peptidase 39)
- USP7 (ubiquitin specific peptidase 7)
- BRCC3 (BRCA1/BRCA2-containing complex subunit 3)
- USP15 (ubiquitin specific peptidase 15)
- USP30 (ubiquitin specific peptidase 30)
- PRPF8 (pre-mRNA processing factor 8)
- OTUD5 (OTU deubiquitinase 5)
- MPND (MPN domain containing)
- STAMBPL1 (STAM binding protein like 1)
- USP49 (ubiquitin specific peptidase 49)
- TNFAIP3 (TNF alpha induced protein 3)
- USP44 (ubiquitin specific peptidase 44)
- OTUD4 (OTU deubiquitinase 4)
- USP13 (ubiquitin specific peptidase 13)
- OTUD3 (OTU deubiquitinase 3)
- USP36 (ubiquitin specific peptidase 36)
- USP37 (ubiquitin specific peptidase 37)
- OTULIN (OTU deubiquitinase with linear linkage specificity)
- USP11 (ubiquitin specific peptidase 11)
- OTUD1 (OTU deubiquitinase 1)
- USP9X (ubiquitin specific peptidase 9 X-linked)
- USP25 (ubiquitin specific peptidase 25)
- USP10 (ubiquitin specific peptidase 10)
- USP4 (ubiquitin specific peptidase 4)
- USP19 (ubiquitin specific peptidase 19)
- USP8 (ubiquitin specific peptidase 8)
- USPL1 (ubiquitin specific peptidase like 1)
- USP14 (ubiquitin specific peptidase 14)
- BAP1 (BRCA1 associated deubiquitinase 1)
- USP47 (ubiquitin specific peptidase 47)
- USP28 (ubiquitin specific peptidase 28)
- CYLD (CYLD lysine 63 deubiquitinase)
- EIF3H (eukaryotic translation initiation factor 3 subunit H)
- STAMBP (STAM binding protein)
- UCHL3 (ubiquitin C-terminal hydrolase L3)
